# FLT4 (fms related receptor tyrosine kinase 4)

Organism: Homo sapiens
Source: KEA3, ARCHS4.coexp library
Content: genes co-expressed with the kinase across public RNA-seq samples

Co-expressed genes (300):
ABCA3, ABCA4, ACVRL1, ADAM12, ADAM15, ADAMTS7, ADCY4, ADCY6, ADGRA2, ADGRF5, ADGRL4, AFAP1L1, AFF1, ALPK3, AMOT, ANAPC2, ANGPT2, AOC3, APLN, APLNR, APLP2, ARAP3, ARHGAP29, ARHGAP31, ARHGEF17,
BACE2, BCAR1, BCL6B, BCR, BMP1, BMP6, BMX, BOK, BTNL9, C1QTNF5, CALCRL, CASKIN2, CAVIN1, CCL14, CCM2L, CD34, CD93, CDC42BPB, CDC42EP1, CDH5, CEMIP2, CGNL1, CHST1, CLDN5, CLEC14A,
CNOT12, COBLL1, COL15A1, COL18A1, COL4A1, COL4A2, CRIM1, CSH1, CSH2, CSHL1, CSNK1E, CYP19A1, DAB2IP, DCHS1, DIPK1B, DLC1, DLL4, DOCK1, DOCK6, DOCK9, DYSF, ECE1, ECSCR, EDN1, EFEMP1,
EFNB2, EGFL7, EHD2, EMCN, ENDOU, ENG, EPAS1, EPHB4, ERG, ESAM, ESM1, EXOC3L1, FAM124B, FAM43A, FBLIM1, FBXL19, FGD5, FLI1, FLT1, FOXC1, FSCN1, FURIN, FZD4, GALNT18, GDPD5,
GH2, GIMAP8, GIPC3, GJA4, GJA5, GNA14, GPIHBP1, GPR4, GPR78, HDAC7, HEY1, HHIP, HOXD13, HOXD9, HSD17B1, HSD17B1P1, HSD3B1, HSPA12B, HSPG2, HYAL2, IL6ST, IRS4, ITGA1, ITGA5, ITGA9,
JAG2, JCAD, KANK3, KCTD12, KDM5C, KDR, KIAA1671, KIF26A, KISS1, KMT2D, LAMA4, LAMB1, LAMB2, LAMC1, LAMC3, LDB2, LGALS13, LIPE, LRP5, LRRC32, LTBP4, LVRN, LYVE1, MAFK, MAN2C1,
MAP3K11, MAPK11, MAZ, MBD3, MCAM, MEGF6, MMRN1, MMRN2, MTA1, MXD4, MYCT1, MYO15B, MYO1C, N4BP3, NDST1, NHERF2, NID1, NOTCH1, NOTCH4, NPR1, NRARP, NRP2, NTN4, PALD1, PALM2AKAP2,
PAPPA, PAPPA2, PBX2, PCDH1, PCDH12, PDE2A, PDGFB, PEAR1, PECAM1, PGF, PGM5, PHLDB1, PIEZO1, PIEZO2, PIK3C2B, PKD1P1, PKHD1L1, PKN1, PKN3, PLAC1, PLCG1, PLEKHG1, PLEKHG5, PLSCR4, PLVAP,
PLXNA2, PLXND1, PNPLA2, PPFIBP1, PPM1F, PPP1R12C, PRCP, PROCR, PSG1, PSG11, PSG3, PSG4, PSG5, PSG6, PSG7, PSG8, PSG9, PTP4A3, PTPRB, PTPRM, PXDN, RAMP2, RAMP3, RAPGEF3, RASA1,
RASGRP3, RASIP1, RBMS2, RELN, RGS3, RHOB, RHOBTB1, RHOJ, ROBO4, RPS6KA2, SASH1, SCARF1, SEC14L1, SELENON, SEMA3B, SEMA3F, SEMA3G, SHANK3, SHC2, SHE, SHROOM4, SIN3B, SKI, SLC12A4, SLC27A3,
SLCO2A1, SMAD6, SMTN, SORBS3, SOX17, SOX18, SOX7, SPTBN1, SRCAP, STAB2, STK25, STRN4, SVEP1, SYMPK, SYNPO, TANC1, TAOK2, TBX1, TEK, TFPI, TFPI2, TGFBR2, TGM2, THBS1, THSD1,
TIE1, TINAGL1, TM4SF18, TMEM255B, TNS1, TNS2, TP53I11, TRARG1, TRPV6, TSC2, TSPAN15, TSPAN18, TSPAN9, TXNDC5, UBA52P5, UNC5B, UTRN, VASH1, VWF, VWFP1, ZC3H7B, ZFAT, ZNF768, ZPR1P1, ZSWIM8
